# GOMF_GALACTOSYLTRANSFERASE_ACTIVITY

Organism: Mus musculus
Source: MSigDB 2026.2.Mm, GO molecular function

galactosyltransferase activity

Members (29):
Lalba, B3galt4, B3gntl1, B4galt1, Abo, B3galnt1, B4galt7, A3galt2, B3galt2, Ugt3a2, Ggta1, B4galt4, Wdfy3, B3galt1, B4galt2, B4galt6, Ugt3a1, B4galt5, B3galt6, 4930568D16Rik, B3galt5, B4galt3, Colgalt1, B3gnt6, Plod3,
C1galt1, Colgalt2, Ugt8a, A4galt

Exact source: GO:0008378
